Gene set: laminin binding
Species: Homo sapiens
Database: Harmonizome dataset GO Molecular Function Annotations 2015
Description: Interacting selectively and non-covalently with laminins, glycoproteins that are major constituents of the basement membrane of cells. (Gene Ontology, GO_0043236)
Link: http://amigo.geneontology.org/amigo/term/GO:0043236
Set type: molecular function

Genes (29):
- SLIT2 (slit guidance ligand 2)
- GPC1 (glypican 1)
- NID1 (nidogen 1)
- NTN4 (netrin 4)
- ADAM9 (ADAM metallopeptidase domain 9)
- LACRT (lacritin)
- THBS1 (thrombospondin 1)
- ITGA9 (integrin subunit alpha 9)
- DAG1 (dystroglycan 1)
- LGALS3 (galectin 3)
- BCAM (basal cell adhesion molecule (Lutheran blood group))
- ITGA7 (integrin subunit alpha 7)
- ITGB1 (integrin subunit beta 1)
- ACHE (acetylcholinesterase (Yt blood group))
- ITGA2 (integrin subunit alpha 2)
- C6orf15 (chromosome 6 open reading frame 15)
- ITGA6 (integrin subunit alpha 6)
- SHH (sonic hedgehog signaling molecule)
- TINAGL1 (tubulointerstitial nephritis antigen like 1)
- CTSS (cathepsin S)
- LRRC15 (leucine rich repeat containing 15)
- LYPD3 (LY6/PLAUR domain containing 3)
- ECM1 (extracellular matrix protein 1)
- PLEKHA2 (pleckstrin homology domain containing A2)
- LGALS1 (galectin 1)
- AGRN (agrin)
- ITGA3 (integrin subunit alpha 3)
- SSC5D (scavenger receptor cysteine rich family member with 5 domains)
- RPSA (ribosomal protein SA)
